Organism: Homo sapiens
Source: Enrichr library Rummagene signatures
Set type: gene sets mined from supplementary tables of open-access papers
Resource: https://rummagene.com/

Labelled up (582):
ABCD1, ABCD2, ACE2, ACKR4, ACSL5, ACSS1, ADAM28, ADAMTS14, ADAMTSL3, ADAR, ADCY4, ADPRS, AGBL2, AIM2, AKAP7, ANGPT1, ANGPTL6, ANKFY1, ANKIB1, ANKRD45, ANO5, ANXA10, APOBEC3B, APOBEC3D, APOBEC3F,
APOBEC3G, APOBEC3H, APOL1, APOL2, APOL3, APOL4, APOL6, ARHGAP20, ARID5A, ARL14, ARRDC3, ART3, ASCL2, ASPRV1, ATF3, ATP10A, AZI2, AZIN2, B2M, B3GNT7, BAG1, BATF2, BBC3, BCL2A1, BCL2L13,
BCL2L14, BLZF1, BMX, BRCA2, BST2, BTC, C1R, C1S, C3, C3AR1, C9, CACNG8, CADM1, CADPS2, CALHM5, CALHM6, CAPN3, CASP1, CASP4, CASP5, CASP7, CAVIN2, CBR3, CBX4, CCDC181,
CCDC200, CCDC24, CCL20, CCL22, CCNA1, CCND3, CD274, CD68, CDKL5, CDSN, CEACAM1, CEACAM5, CEACAM6, CEACAM7, CFB, CFH, CFI, CFLAR, CFTR, CHGA, CHL1, CHODL, CHRNA1, CHRNA2, CHRNB2,
CHSY3, CIB2, CKAP2, CLDN14, CLDN23, CLEC7A, CLIC5, CLTRN, CMPK2, CMTR1, CNP, COL8A1, CPEB3, CSF1, CSF3, CSRNP1, CTAGE1, CTAGE15, CTAGE4, CTAGE6, CTAGE8, CTAGE9, CTNNA3, CTRL, CTSO,
CTSS, CX3CL1, CXCL10, CXCL11, CXCL13, CXCL16, CXCL17, CXCL9, CYP2J2, DAPP1, DDIT4, DEFB1, DGKG, DHX58, DKK2, DNAJA1, DNER, DNPEP, DTX3L, DUOX2, DUOXA2, DUSP2, EDARADD, EGR1, EHD4,
EID3, EIF2AK2, EPHA7, EPHX4, ERAP1, ERG, ETS2, FAM81B, FAP, FBXO32, FBXO39, FBXO6, FGD2, FHL3, FLT3LG, FMR1, FNDC11, FOSB, FOXN2, FSIP1, FYB1, GAB3, GALM, GARIN1A, GBP1,
GBP2, GBP3, GBP5, GCA, GCH1, GDPGP1, GJA4, GJD3, GMPR, GNAT1, GNB4, GP6, GPR143, GPT2, GRIP2, GSAP, GSDMD, GTPBP1, GTPBP2, H2AC12, H2BC11, H2BC13, H2BC18, H2BC26, HAPLN3,
HCAR2, HCAR3, HDAC9, HDX, HELB, HEPH, HERC6, HEXD, HFE, HIRA, HNF4G, HS3ST1, HSD11B1, HSD3B7, HSH2D, HSPA1A, IDO1, IFI27, IFI27L1, IFI27L2, IFI30, IFI35, IFI44L, IFIT1, IFIT1B,
IFIT2, IFIT3, IFITM1, IFITM2, IFITM3, IFNA1, IFNA10, IFNA13, IFNA14, IFNA16, IFNA17, IFNA2, IFNA21, IFNA4, IFNA5, IFNA6, IFNA7, IFNA8, IGSF10, IL12A, IL15, IL15RA, IL16, IL1R2, IL1RN,
IL22RA1, IL23A, IL6, IL7, IRAK3, IRF1, IRF2, IRF7, ISG15, ISG20, ITIH4, JADE2, JAK2, JDP2, KBTBD8, KCND1, KCNS1, KCNS3, KCNT2, KIAA0040, KLKB1, KRT75, L2HGDH, L3MBTL4, LAMA1,
LAMP3, LAP3, LGALS3BP, LGALS9, LGALS9B, LGALS9C, LGMN, LIF, LIX1, LMO2, LRCH2, LRP2, LY6E, LYN, LYSMD2, MAN1A1, MAP2, MAPK8IP2, MASTL, MCUB, MDGA1, MDK, MEF2C, MIA2, MILR1,
MLKL, MMP13, MNDA, MOV10, MPP2, MT1X, MT2A, MUC1, MUC15, MUC4, MUSTN1, MYCBP2, MYD88, N4BP1, NAPA, NBN, NCAPH2, NCOA7, NFASC, NFE2L3, NKD1, NKX3-1, NLRC5, NME8, NMI,
NOD2, NR1D1, NR4A1, NR4A2, NRK, NT5C3A, NT5E, NUB1, NUDCD1, NUPR1, OAS1, OAS3, OASL, ODAD4, OGFR, OPTN, OR52N4, OTOGL, OVOL1, PABIR3, PARP10, PARP12, PARP3, PARP4, PARP8,
PARP9, PATL1, PATL2, PCDH17, PCDH18, PCGF5, PDCD1LG2, PDE4A, PDGFRL, PDZD2, PDZK1IP1, PGAP1, PGGHG, PGR, PHACTR4, PHF11, PI4K2B, PKIB, PLAC8, PLAUR, PLCH1, PLEKHA4, PLEKHA7, PLEKHF1, PLEKHH1,
PLSCR1, PLSCR4, PMAIP1, PML, PNPT1, POMGNT2, POU3F1, PPM1J, PPM1K, PRICKLE4, PRKCE, PRKD2, PRR15, PRRT2, PSG1, PSG3, PSG4, PSG6, PSG7, PSG8, PSG9, PSMB10, PSMB8, PSMB9, PSME1,
PSME2, PTK2B, PTN, PTPRR, PYGM, PYHIN1, RAB19, RAB20, RABGAP1L, RASGRP3, RBCK1, RBM11, RBM43, RBMS2, REC8, RET, RIGI, RIMS2, RIPK2, RNASE1, RNF114, RNF122, RNF133, RNF144A, RNF148,
RNF152, RNF19B, RNF213, RTKN2, RTP4, RUBCN, RUMY1, RUMY2, RUMY3, RUMY4, RXFP4, SAA1, SAA2, SAMHD1, SAT1, SCIN, SCLT1, SCN2A, SECTM1, SELL, SEMA3D, SEMA7A, SEPTIN4, SERPINB9, SERPING1,
SH3KBP1, SHFL, SHISA5, SIDT1, SKIDA1, SLC13A5, SLC15A3, SLC16A12, SLC16A4, SLC1A1, SLC1A3, SLC25A28, SLC25A30, SLC2A12, SLC6A13, SLC6A9, SLC8A1, SLCO5A1, SLFN12, SLFN12L, SLFN5, SMCHD1, SMIM14, SMTNL1, SOBP,
SOCS1, SOCS3, SOX5, SP110, SP140, SP140L, SPATA13, SPATS2L, SPTBN5, ST8SIA4, STAC, STARD4, STARD5, STAT1, STC2, STIMATE, STUM, SYNE1, SYNPO2, SYT15, SYT15B, TAGAP, TAP1, TAP2, TAPBPL,
TDRD7, TEK, TENT5A, TENT5C, TEX9, TGIF2, THEMIS2, THRA, THSD1, TICAM1, TLDC2, TLR2, TLR3, TLR4, TMEM106A, TMEM140, TMEM171, TMEM229B, TMEM62, TNFRSF14, TNFSF10, TNFSF13, TNFSF13B, TNFSF15, TRADD,
TREM1, TREX1, TRIB1, TRIM14, TRIM21, TRIM25, TRIM26, TRIM34, TRIM38, TRIM56, TRIM69, TSLP, TSPAN33, TTC38, TTLL11, TXNIP, TYMP, UBA7, UBE2L6, UBQLNL, UGT2B10, UGT2B11, UGT2B15, UGT2B17, UGT2B28,
UGT2B4, UGT2B7, UGT8, UNC45B, UNC93B1, USP18, USP28, USP41P, VEGFC, VSIG10L, WARS1, XAF1, XDH, XRN1, ZBP1, ZBTB42, ZC3H12C, ZC3HAV1, ZCCHC2, ZFPM2, ZFYVE26, ZMYND15, ZNF107, ZNF208, ZNF385B,
ZNF467, ZNF618, ZNF729, ZNF91, ZNF99, ZNFX1, ZPLD1

Gene list: PMC8172581-42003 2021 2167 MOESM6 ESM.xlsx-upregulated Genes-647 Genes Are Up-Regulated By IFNb Adjusted P-Value 0 05 log2FoldChange 1 And Normalized Number 5
Study: PMC8172581
